GO term: positive regulation of mesenchymal cell proliferation involved in ureter development
Species: Mus musculus
Database: Gene Ontology annotations
Description: Any process that activates or increases the frequency, rate or extent of mesenchymal cell proliferation involved in ureter development.
Identifier: GO:2000729
Parent terms: is a positive regulation of mesenchymal cell proliferation; is a positive regulation of developmental process
Regulates: positively regulates mesenchymal cell proliferation involved in ureter development
Aspect: biological process
Evidence codes: IGI genetic interaction; IMP mutant phenotype

Genes annotated directly (3):
- Shh (sonic hedgehog signaling molecule): involved in, IMP PMID:12399320
- Six1 (sine oculis-related homeobox 1): acts upstream of or within, IGI with Tbx18 (positively regulates mesenchymal cell proliferation involved in ureter development) PMID:20110314
- Tbx18 (T-box18): acts upstream of or within, IGI with Six1 (positively regulates mesenchymal cell proliferation involved in ureter development) PMID:20110314
